# Uncharacterized-6 iModulon

Organism: Pseudomonas aeruginosa PAO1
Source: iModulonDB, dataset precise411
Method: independent component analysis of an RNA expression compendium
Expression variance explained: 0.27%

Member genes:
- exoT (PA0044): exoenzyme T [Function unknown]
- fha1 (PA0081): Fha domain-containing protein [Signal transduction mechanisms]
- PA0082: hypothetical protein [Function unknown]
- PA0111: hypothetical protein [Function unknown]
- PA0169: hypothetical protein [Signal transduction mechanisms]
- PA0179: two-component response regulator [Transcription]
- exbD1 (PA0199): biopolymer transport protein ExbD [Intracellular trafficking, secretion, and vesicular transport]
- PA0449: acyl-CoA thioesterase [Lipid transport and metabolism]
- creC (PA0464): sensory histidine kinase CreC [Signal transduction mechanisms]
- PA0563: hypothetical protein [Function unknown]
- PA0605: ABC transporter permease [Amino acid transport and metabolism]
- prtR (PA0611): HTH-type transcriptional regulator PrtR [Transcription]
- vreI (PA0675): ECF sigma factor VreI [Transcription]
- PA0714: hypothetical protein
- PA1090: hypothetical protein [Cell wall/membrane/envelope biogenesis]
- PA1153: hypothetical protein [Transcription]
- napE (PA1177): nitrate reductase protein NapE [Energy production and conversion]
- PA1545: hypothetical protein
- PA1624: hypothetical protein [Cell wall/membrane/envelope biogenesis]
- kdpA (PA1633): potassium-transporting ATPase subunit A [Inorganic ion transport and metabolism]
- popB (PA1708): translocator protein PopB [Function unknown]
- popD (PA1709): translocator outer membrane protein PopD [Function unknown]
- PA1752: 2-dehydropantoate 2-reductase [Coenzyme transport and metabolism]
- PA1909: hypothetical protein [Function unknown]
- PA2146: hypothetical protein
- PA2205: hypothetical protein
- PA2225: hypothetical protein
- PA2280: hypothetical protein [Function unknown]
- PA2376: transcriptional regulator [Transcription]
- pvdF (PA2396): pyoverdine synthetase F [Nucleotide transport and metabolism]
- PA2550: acyl-CoA dehydrogenase [Lipid transport and metabolism]
- PA2571: two-component sensor [Signal transduction mechanisms]
- PA2756: hypothetical protein
- PA3046: hypothetical protein [Function unknown]
- metG (PA3482): methionine--tRNA ligase [Translation, ribosomal structure and biogenesis]
- PA3483: hypothetical protein [Function unknown]
- PA3594: transcriptional regulator [Transcription]
- PA3899: RNA polymerase sigma factor [Transcription]
- birA (PA4280): biotin--protein ligase [Coenzyme transport and metabolism]
- recB (PA4284): exodeoxyribonuclease V subunit beta [Replication, recombination and repair]
- sspB (PA4427): ClpXP protease specificity-enhancing factor [Function unknown]
- sspA (PA4428): stringent starvation protein A [Post-translational modification, protein turnover,and chaperones]
- PA4595: ABC transporter ATP-binding protein [Function unknown]
- hflC (PA4941): protease subunit HflC [Post-translational modification, protein turnover,and chaperones]
- PA4963: hypothetical protein [Function unknown]
- PA5210: secretion pathway ATPase [Cell motility]

Category: Uncharacterized
